Structure: ring gland primordium
Species: Drosophila melanogaster
Database: Alliance of Genome Resources curated wild-type expression
Description: Primordium that develops into some component of the larval ring gland.
Identifier: FBbt:00017009
Parent terms: is a developing embryonic structure; is a primordium
Child terms with annotated genes: corpus allatum primordium (5); corpus cardiacum primordium (3); prothoracic gland primordium (1)

Genes expressed here (4):
- CG8646 (uncharacterized protein): (embryonic stage 12, RNA in situ); (embryonic stage 11, RNA in situ)
- Ipp (Inositol polyphosphate 1-phosphatase): (embryonic stage 12, RNA in situ); (embryonic stage 11, RNA in situ)
- nom (numerous disordered muscles): (embryonic stage 12, RNA in situ); (embryonic stage 11, RNA in situ)
- vvl (ventral veins lacking): (embryonic stage 11, RNA in situ); (embryonic stage 15, RNA in situ) PMID:20171201; 1 more

Further genes annotated to more specific terms (9):
tok, Akh, kn, CG8888, Start1, Fmo-2, bond, fus, Sdc
